ZNF574 (zinc finger protein 574)
Homo sapiens, ChEA3 tissue library, lymphatic

Content: genes co-expressed with the factor in samples of this tissue

Co-expressed genes (300):
RP11-603J24.9, CD44, MAPK1IP1L, RP11-62J1.3, JARID2, MTRNR2L7, MIEF1, KAT7, SH3BGRL3, NDE1, TAF3, MOB3A, NAP1L6P, NAP1L4P1, RP3-425C14.6, MRPL53P1, RP11-254B13.4, RP3-393P12.1, SRARP, MTRNR2L5, UBQLN2, RP11-411B6.6, PROSER3, SAP130, RP11-449H3.3,
TMPPE, ANKRD45, UBL7, DUXAP7, ISCA2P1, XAGE5, RHOG, SRCAP, AP000936.1, RP11-360D2.2, HIVEP2, TICAM1, FLJ42102, TPM3, TPP1, PAK2, CPLX4, AC016549.1, OR7E7P, RP11-766H1.1, TOR1A, MTRNR2L10, FAM169A, BCOR, NPAT,
PIGU, OPRM1, CTC-454I21.3, SHCBP1L, RP11-231P20.6, HEATR6, RP11-43D4.2, SPIN3, MTRNR2L13, EMSY, USB1, AC131263.1, VN1R82P, IGKV3D-7, PEX12, RPS26P21, EREG, TPM4P1, RP11-1113L8.6, ISG20L2, PCIF1, CRYBB2P1, RNMT, TCP11L1, RP3-499B10.3,
UCP2, PRDX3P1, MKRN2, AL365202.1, IL2RG, CACNB1, NUP62, CTC-432M15.3, MARS2, OR7E94P, TMEM216, CA5BP1, ACP6, MTRNR2L6, BOLA2P2, ACTL11P, ANKRD42, RNF4, LRRTM4, RPS2P44, WDCP, SCAMP2, PINX1, PHACTR2P1, RP11-526D8.11,
CDC14A, DNAJC19P5, AC063976.7, URGCP-MRPS24, RP11-111H13.1, IL2RA, AKR1B10P2, H2AZP4, WDR53, STK31, RP11-188C12.2, DCAKD, AC004824.1, AC004824.2, GABRA4, PLAGL2, PRDM2, FYTTD1, RP11-23J18.1, CASP2, RP11-109N23.5, MGRN1, XRCC1, REDIC1, ABITRAM,
ZNF764, B4GALT1, CREB3L2, IL1RN, CASS4, RPL7L1P10, ZSCAN25, CARD9, SLC2A1, SPATA1, BCAS2P2, PLEKHN1, KMT2A, KLHL28, SEC14L3, MARCKSL1P2, ARID3B, NEURL1, HCFC1, TAPBP, CD55, DUSP11, RP11-333E13.4, RP11-44D5.1, RNF138P1,
OR7A5, KAT6A, IL1B, NSUN4, SIAH3, USP36, FAM120B, KDM5B, TDRKH, KMT2E, HARBI1, NIPAL3, RP4-742C19.12, MTND1P11, TRAF6, CCR7, HECW1, RNF168, OTUD4, TTC31, HELZ, ACTBP1, RPL21P123, PHLPP1, AUNIP,
RP11-687F6.4, DNAJB7, CRY1, ZNFX1, AC004953.1, RP5-1009N12.1, PATL1, TMEM40, MOSPD3, ACP7, CCDC174, AK3P5, NFAT5, HUS1, RP1-261D10.1, CNN2P4, SIPA1L1, SUMO1P3, ZNF134, TMEM39A, CDC42SE2, PORCN, SLC3A1, CCDC83, RP11-220I1.4,
RP11-333E13.2, PTP4A1, FTLP5, MAML1, TYW5, PRSS55, THAP12P9, PP2D1, MAML2, COG1, HYAL4, AC005086.1, RP13-198D9.4, CTA-276O3.4, CTC-435M10.3, TTC22, VWA5B1, MIMS1, RSBN1, SCGB3A2, MTRNR2L2, CTD-2521M24.4, RP3-522J7.5, AF111168.1, AC005154.8,
CELA2A, MAS1, GJB7, ZNF597, SCAF4, PDZD9, KCTD10, PRMT2IP, MTHFD1P1, ARNT, RP13-130D24.1, AC007347.1, ECD, USP37, AC107982.4, TAMM41, SMNDC1, IL11, CCL28, RABIF, ZBTB43, LY9, NUP153, PRICKLE3, SNAP29,
DDI2, SLC25A44, RPL23AP55, PEDS1-UBE2V1, NFKB1, PCDHA5, CTD-2501B8.1, RP3-453I5.2, AC006033.22, ZNF292, NECTIN4-AS1, TNFAIP6, MYPN, LRRC37A5P, CKLF-CMTM1, STAU1, PSEN1, SEC24A, SPDYE21, FFAR4, GPR174, ARCN1, RFX7, CCDC97, NR4A2,
PABPC1P3, CASP9, RPS3AP46, RP11-364B6.2, FOXP1, SPEN, MTMR8, ADAM1B, IGKV3-20, RP11-712B9.6, ARSK, CMTM1, REL, EPS15P1, RAB2B, AAR2, RP11-253I19.4, AC055733.1, VEZF1, RAPGEF6, CCDC160, SAXO5, POLR2A, UBIAD1, WRAP53
